microRNA set: translation regulator activity
Species: Homo sapiens
Database: miEAA, miRPathDB GO Molecular function mature

microRNAs (36):
- hsa-let-7b-5p
- hsa-miR-125a-5p
- hsa-miR-125b-5p
- hsa-miR-138-5p
- hsa-miR-149-5p
- hsa-miR-16-5p
- hsa-miR-183-5p
- hsa-miR-208a-3p
- hsa-miR-208b-3p
- hsa-miR-21-5p
- hsa-miR-218-5p
- hsa-miR-221-3p
- hsa-miR-25-3p
- hsa-miR-3144-5p
- hsa-miR-331-3p
- hsa-miR-3688-5p
- hsa-miR-3908
- hsa-miR-412-3p
- hsa-miR-423-5p
- hsa-miR-424-3p
- hsa-miR-4467
- hsa-miR-4495
- hsa-miR-4521
- hsa-miR-4748
- hsa-miR-484
- hsa-miR-5011-3p
- hsa-miR-548ad-3p
- hsa-miR-6069
- hsa-miR-615-3p
- hsa-miR-6754-3p
- hsa-miR-6813-3p
- hsa-miR-744-5p
- hsa-miR-877-5p
- hsa-miR-92a-3p
- hsa-miR-93-3p
- hsa-miR-99b-5p
